GO term: germ-line stem-cell niche homeostasis
Species: Arabidopsis thaliana
Database: Gene Ontology annotations
Description: A homeostatic process involved in the maintenance of an internal steady state within the germ-line stem-cell niche. This includes control of cellular proliferation and death and control of metabolic function that allows the niche to continue to function. A gem-line stem-cell niche is an anatomical structure that regulates how germ-line stem-cells are used and saves them from depletion.
Identifier: GO:0060250
Synonyms: germ-line stem-cell niche maintenance; maintenance of germ line stem cell niche; maintenance of germ line stem-cell niche; maintenance of germ-line stem cell niche; maintenance of germ-line stem-cell niche
Parent terms: is a anatomical structure homeostasis
Aspect: biological process
Evidence codes: IMP mutant phenotype

Genes annotated directly (1):
- HPY2 (RING/U-box superfamily protein): acts upstream of or within, IMP PMID:23426194
